# Homologous Chromosome Segregation (GO:0045143)

Organism: Homo sapiens
Source: Enrichr library GO Biological Process 2026
Set type: genes annotated to a Gene Ontology biological process
Resource: http://www.geneontology.org/

Genes (34):
- SHOC1 (shortage in chiasmata 1)
- SYCE2 (synaptonemal complex central element protein 2)
- ANKRD31 (ankyrin repeat domain 31)
- SYCP2 (synaptonemal complex protein 2)
- SYCP3 (synaptonemal complex protein 3)
- PTTG1 (PTTG1 regulator of sister chromatid separation, securin)
- KASH5 (KASH domain containing 5)
- FMN2 (formin 2)
- MEI4 (meiotic double-stranded break formation protein 4)
- PTTG2 (pituitary tumor-transforming 2)
- TERB2 (telomere repeat binding bouquet formation protein 2)
- TEX12 (testis expressed 12)
- IHO1 (interactor of HORMAD1 1)
- ZCWPW1 (zinc finger CW-type and PWWP domain containing 1)
- SGO1 (shugoshin 1)
- MEIOB (meiosis specific with OB-fold)
- M1AP (meiosis 1 associated protein)
- SIRT7 (sirtuin 7)
- SYCE3 (synaptonemal complex central element protein 3)
- C1orf146 (chromosome 1 open reading frame 146)
- MEIKIN (meiotic kinetochore factor)
- TEX11 (testis expressed 11)
- SYCE1 (synaptonemal complex central element protein 1)
- SGO2 (shugoshin 2)
- SYCP1 (synaptonemal complex protein 1)
- RNF212B (ring finger protein 212B)
- MND1 (meiotic nuclear divisions 1)
- FANCD2 (FA complementation group D2)
- PSMC3IP (PSMC3 interacting protein)
- MAJIN (membrane anchored junction protein)
- DMC1 (DNA meiotic recombinase 1)
- RNF212 (ring finger protein 212)
- PRDM9 (PR/SET domain 9)
- TERB1 (telomere repeat binding bouquet formation protein 1)
